TG(18:1(11Z)/22:5(4Z,7Z,10Z,13Z,16Z)/20:5(5Z,8Z,11Z,14Z,17Z))
Homo sapiens, Harmonizome dataset HMDB Metabolites of Enzymes

Link: http://www.hmdb.ca/metabolites/HMDB49551
Set type: metabolite
Association: protein-metabolite associations by manual literature curation
Measurement: association by literature curation

Genes (34):
APOA1, APOA4, APOA5, APOB, APOC3, APOE, CD36, CEL, CES1, CETP, CPT1A, CPT1B, CPT2, DGAT1, DGAT2, LIPA, LIPC, LIPE, LIPF, LIPG, LPL, MGLL, MOGAT1, MOGAT2, MOGAT3,
MTTP, P4HB, PLB1, PNLIP, PNLIPRP1, PNLIPRP2, PNPLA3, PNPLA4, SLC27A1
